Organism: Homo sapiens
Source: ChEA3 tissue library, muscle
Content: genes co-expressed with the factor in samples of this tissue

Co-expressed genes (300):
BICRAL, ECPAS, SMARCA2, ZFYVE9, UBR2, EYA4, FBXO42, BBS2, TBX15, EXOC4, CLTCL1, USP24, MYPN, NR1D2, ADCY2, NR3C1, REV1, USO1, TOR1AIP1, MTMR3, SOS2, ESR1, HECTD1, GIGYF2, PPM1A,
ZBTB44, PATJ, NR3C2, NRAP, TSC1, USF3, TP63, THRB, B3GALNT2, FOXN3, OTUD7B, MTMR10, TDRD3, USP13, MBNL1, MYOM2, DAPK2, USP25, KIF1B, NEU3, RPS6KA3, SSH2, DYM, TMT1A, TXLNB,
CLASP1, SIX4, F8, ATG2B, TMEM131L, N4BP2L1, PDE7A, PCM1, PDE4DIP, SLC49A4, ROCK2, GPHN, NBR1, DNAJC16, STAT5B, PCMTD1, VPS13D, BRD10, PPP2R3A, ATG14, EGF, HLF, ATP1A2, RNF144B, AMPD1,
PNPO, CLASP2, TACC2, C1orf21, TNKS2, HERC1, TTC21B, SLC7A2, RALGAPA2, SETBP1, CLCN4, AFF1, EZH1, LIMCH1, KLHL27, CEP350, DDI2, CSDE1, PLA2G4C, FAM185A, ZXDA, PYGO1, AR, KIAA1217, KPNA4,
CACNA1S, ASB11, ZFYVE26, HIVEP2, AC013461.1, FBXW7, ZNF438, FGGY, GTF2IRD2B, CDKAL1, CLIP1, ELK4, RBL2, USP47, SOS1, CH17-472G23.4, APPL1, VWA8, DPP8, ZNF25, ZYG11B, SMYD4, STRN3, CEP68, FBXO40,
PPARA, COL4A3, KAT2B, FAM13C, KLHDC1, KLHL31, NEB, SOX6, MYOT, DIAPH2, VEZF1, FHIP1A, SMAD4, CMYA5, MAP3K4, DCAF6, DENND2C, BCL2, SPPL2A, NEK10, CALCOCO2, ATP8A1, UBR3, PRKAA2, FBXL4,
KIF16B, UBN2, PLCL2, TMCC1, ANO5, ZZEF1, PPP1R3A, WDR7, SLC8A3, FILIP1L, FHL1, FAF1, KIAA0408, FNIP1, MYBPC1, GHR, BCL2L13, ZXDC, INSR, PTPN4, ASB14, CIPC, RBSN, PFKM, SVIL,
CA3, ZNF41, RORA, MARF1, MID2, SNX13, LMOD2, SLC16A10, LRRFIP2, MAF, LRRC2, MYF6, TPP2, ACOX1, GIMAP5, RMND5A, MTM1, SYNE2, ELF2, CLK4, PCBD2, AHCYL2, KALRN, DCAF8, PPM1L,
PIAS2, PALMD, EEF2K, ZC3H6, ABCA5, PER3, SFMBT1, FBXO34, LRRC30, CNOT4, CPEB3, DOCK4, TMEM131, MIA2, DGLUCY, SAR1B, TUT4, DTNA, MED13, IL12RB2, TRIM32, TRDN, ZCCHC2, ASH1L, RABEP1,
IKZF2, DYRK1A, GCFC2, ABCB7, CNST, ZFP3, MTR, MED13L, EXOC6, IDE, EEPD1, KLHL24, BLTP1, CUL4A, PTGR3, RYR1, BKGD, MACO1, ANKRD39, OPTN, SLCO5A1, KANSL3, USP54, RETREG1, UBE3A,
HOMER2, CNNM3, TCP11L2, KCNJ2, PRKCQ, SESN1, CASQ1, TRAPPC11, INO80, SNX27, PARD3, KBTBD12, AMY2B, EPHB1, MAP4, PRKN, TOGARAM1, KLHL8, GPBP1L1, RP11-766F14.2, PHF20, SATB1, MTUS1, JAK2, MBNL2,
ZFX, ZNF33A, RBFOX1, MYRIP, STON2, NAA50, ARHGAP10, KANSL1L, TTLL11, NFIA, PDLIM3, CAB39, ZNF619, MAP2K6, MYOZ1, KAT14, GIMAP4, UBE3B, SRL, CEP85L, KMT2C, FBXL5, CASTOR3P, RASGRP3, WHAMM

Transcription factor: ARNT (aryl hydrocarbon receptor nuclear translocator)
